Organism: Homo sapiens
Source: Harmonizome dataset Klijn et al., Nat. Biotechnol., 2015 Cell Line Gene Expression Profiles
Set type: cell line
Association: gene-cell line associations by differential expression of gene across cell lines
Measurement: gene expression by RNA-seq

High expression (994):
MT-TT, AKR1A1, TESK2, CDC16, OSTM1, CD63, PARVB, NAP1L4, EYA3, CYP27A1, NT5DC3, CHCHD10, PLXNC1, ANKRD9, CSTB, HADHB, MT-TP, PACSIN2, NPIPA2, RRAGD, ACO2, GNPTAB, ATP1A1-AS1, POMGNT1, TECPR1,
WDFY1, CDK2, KIAA0930, RAB5B, C22orf15, FAHD2A, SLC25A4, AP1S2, REV3L, MGC16275, ZNF114, MTFR1L, EMILIN2, MELTF-AS1, TTYH2, TNS2, IGSF3, LINC00987, IGF2R, MICAL1, EGLN1, MYO1D, SDCBP, ARPC1B, TRAF3IP2,
RILPL1, SIRPA, SLC67A1, GPR137B, RALB, FAM234B, ZFYVE16, TAP2, ATOX1, CCDC136, NCKAP5L, DIP2B, ATP1A1, IGSF8, KLHL27, FAXC, ALKBH3, PPARA, TBC1D7, PPIL6, BRI3, CAPG, OSBPL9, TMEM229B, SORT1,
MIR3605, ACACB, SLC15A4, WDR46, ZKSCAN1, SMPD2, MAD2L1BP, SDC3, SCARB1, TNRC6B, POM121, ANKRD6, PGAP6, MBP, IVNS1ABP, ETV5, ZC3H7B, MELTF, POLR3H, TTLL4, B3GNT1, ITGA9, ANKRD54, GXYLT2, NUP50,
SPATA2, NEDD4L, LONRF1, PHLDA2, SAMM50, MLANA, FRMD4B, HPS4, RELL1, ST13, GDF11, GGA1, MYO9B, MIR1178, GSTP1, SGK1, DLL3, SNU13, CHST11, PLA2G6, AGAP3, ZNF689, STX7, ADGRG1, NUP50-DT,
TDRD3, TLNRD1, RPS6KA5, CIT, FMN1, DOCK7, SLC25A13, PKD1L1, PARD6G, SMIM29, TULP4, NPAS2, GYG2, COQ3, RAB20, KCNAB2, BACE2, NSG1, H2BC6, TBC1D14, PMEL, CEACAM1, CAPN3, ZBTB24, UBL3,
PTGFRN, DENND2B, BCAS3, LDLRAD3, MAD1L1, RAB27A, CYP4V2, GAPDHS, TMEM51, BCAN, RIPK4, PHC2, PLD1, APOO, DNM1P35, BHLHE41, PLEKHO2, TMEM184B, UBE2MP1, MDH1, ST7-OT3, DIP2C, MTMR9LP, CHCHD6, LRGUK,
QDPR, LOC100134368, FAM167B, POM121C, LOC100129931, CABLES1, TSPAN3, ITPKB, IFT81, BCAP29, PLEKHH1, ST7, ACP5, PTPRJ, SLC7A5P1, MBOAT1, SS18L1, ITGA7, ACSL3, NIN, HEBP1, OSBPL1A, SMG1P2, RASSF3, TANGO2,
GPR3, RNF144A, FARP2, RGS12, STX12, RAB7A, SLC67A1-AS, TUBB4A, MITF, XYLB, CDIPTOSP, ASIP, DIPK1B, C19orf12, SLC27A3, LARS2, SNX10, SLC37A3, ANKRD44, XPNPEP3, TSNAX, RETSAT, PTOV1-AS1, LYSET, C11orf24,
HEXB, VPS35L, CLCN7, PDE4B, DNAJA4, SF3B2, EPG5, RP9P, ABCD1, CSPG4, TRIM25, CD68, NNT-AS1, MIR1182, PIP4P2, WIPI1, RHEB, LDB3, MYO5A, MC1R, ST7-AS2, TSPAN14, PEX1, FNIP2, ALMS1P1,
GAS2L3, LOC100652894, CA14, MIEF1, ECM1, GDF15, MYO10, ABHD6, PPP6R2, DDT, KCTD20, VPS33B, HDDC2, CHCHD3, LGALS3, AARS2, DEXI, TRABD2A, SLC35B4, SRRD, LOC646471, GM2A, RXYLT1, GRAMD4, CDPF1,
OGDH, GOLGA4, DDTL, LOC729603, RPL23AP82, JAZF1, DUSP4, GSN, MMP14, FAM89A, SYNGR1, SLC6A8, SPSB1, TMEM117, SKIC8, MAP3K11, KREMEN1, GMPR, HMG20A, SCARB2, THBS2, MTFMT, MT-TH, EGF, GPM6B,
SHC4, ZNF697, HEY1, SLC5A4, NNT, PFKFB4, FIG4, TMTC2, COX7A1, APOE, LOC283335, RHOQ, MCF2L2, GSTO1, PTGR3, ZCCHC17, MAP6D1, NRP2, LOC100505564, NCK2, MAFF, HADHA, NR1D1, WDR91, AEBP1,
CPQ, TECPR2, SGSM3, SSH1, APOLD1, BTBD1, ASAH1, FYN, PACS1, ARPC1A, ATXN10, FAM120B, UBAP1L, LAMTOR5, IL12RB2, ATP6AP1L, VANGL1, ARSA, CLDN20, NDUFB3, MICOS10-NBL1, TMEM134, PLBD2, NCAPG2, FIS1,
MCAM, TRIB2, ATP6V1E1, ATP6V1B2, ST3GAL5, NDUFV1, ZNF441, UBE2M, MT-TK, MDH2, KNOP1, SGK3, GPAT4, C6orf136, GUCD1, HERC1, AFG1L, ATP13A2, LYST, CD81, ZNF658, SNHG33, TP53INP2, DSTYK, MIGA1,
LYRM9, NBL1, NAGLU, INPP5F, CPOX, C8orf44-SGK3, SMUG1, TNFRSF14, NHSL1, ZNF106, STX6, MIMS1, FAM222B, PFKM, GREB1, CORO1C, GSTM4, ASRGL1, LYRM2, SLC31A1, VAT1, NARS2, SH3BP5, DLD, MIA-RAB4B,
DPH3P1, KLHL22, GPR155, CTSK, GPR153, TSNAX-DISC1, IMMP2L, POLR2F, PCMT1, ARNT2, WASL, PYROXD2, COPG2, SRPK2, C1orf21, CTNNB1, CILK1, CLCN3, ATM, TMEM147, GPRC5B, BAMBI, SLC24A5, PIK3R3, ATP6V0C,
RAB6B, OPHN1, BAHCC1, VPS26C, UAP1L1, CDK5R1, ABCB8, ATP5MF, TRPV2, TIMMDC1, PRKD3, LRRN4CL, UNC45A, SACM1L, TGFBR3, TSPAN10, JARID2, NPIPA3, AGPAT1, PPM1A, GPNMB, FAHD2B, FLYWCH1, TPPP, DYDC2,
KANK1, PLOD3, ERC1, KIAA0319L, RTTN, SPIRE1, CHPT1, COX5A, DHRS11, CREBL2, MFSD12, SLC11A2, KLHDC8B, SKP1P2, ANXA5, DOCK10, CYP2U1, COQ7, FBXO7, SAT1, TSPAN4, HPS5, BTD, MIR4639, CDK2AP1,
ZKSCAN5, PMS2P4, PIM3, ARHGEF40, CARMIL1, BBS5, RASA3, EXOC4, ALAS1, ST6GALNAC2, HEXA-AS1, SEPTIN9, WBP2, CHAMP1, CNDP2, TSPAN9, LHB, MINAR1, BEST1, TBC1D22A, NPC1, TMEM51-AS1, VEPH1, GNG5, SLC23A2,
AP1B1, HMG20B, TEKTIP1, FARP1, COG5, TRIM33, AMDHD2, MIR3911, TSGA13, AP3D1, PIR, AZIN2, MSRB2, ENPP1, ZMAT3, ITGAX, FNTB, TBC1D16, TMED10, UQCRC1, TM2D1, MLXIP, PLEKHG1, LOC100506679, STRADB,
SLC16A6, BOLA3, PIR-FIGF, RAB38, MIR3614, MYLIP, GAB2, NDUFAF5, TUBA8, CRTC3, TBCA, GRB10, ARHGAP31, LMF2, MED15, TAMALIN, MREG, BLOC1S1, SLC26A4, LIMD1-AS1, SMIM30, CSRP2, ZC3H6, NAV2, MX2,
SLC25A40, ARFGAP1, SLC13A3, SPRING1, BCL2A1, LIMD1, ACVR2B-AS1, AHCYL2, C9orf85, CRTAP, FAM86DP, INPP4B, ANKRD28, PLEKHH2, TMEM225B, USF2, BBS9, MCCD1, PLEKHB2, SCFD2, CABIN1, EMP1, UBE3C, SERINC5, LAMP2,
TACC1, LITAF, SBF1, RTN4IP1, SASH1, B4GALT5, CHURC1-FNTB, MPG, ATP6V0A1, LOC100506469, NUDT3, SYCP3, EIF3IP1, PSEN2, SEC14L1P1, ZNF197, CNIH3, PYCARD, CDS2, MPZ, NFKBIE, SH3BP4, NDUFB4, ST20, PREP,
NPHP4, MRPL41, PEAK1, ST20-AS1, VPS52, VMA22, SNPH, ACOT7, MAN2A2, RNF130, NHLRC3, CORO1B, HCG25, SGSH, NT5DC1, OPA1, KCNIP2, ST3GAL3, TTLL1, EML2, FCER1G, PAQR8, LONP2, ANKRD39, SSR1,
TOLLIP, UPP1, ATG4D, HMGXB3, LRP4-AS1, DOCK9, SIRAL2, AASS, MIR4461, MAP3K12, SNX18, STKLD1, USP33, DNAJB7, GLMP, CD59, RAB3A, TDRD7, SELENON, BLOC1S1-RDH5, CTSB, LOC100506354, PEPD, PRKCE, FRMD5,
MT-TG, BTN3A2, PTP4A1, USP48, COPS8, RBX1, STXBP1, MCF2L, SEPTIN4, CREB3L2, MAN1C1, UQCRHL, CCDC61, CACHD1, AKAP12, SESN1, NAALAD2, PODXL2, LOC283588, KCNAB1, MIF, CCSAP, MYH10, PLEKHF1, MIF-AS1,
ESCO1, PYCARD-AS1, PC, TEF, SNX33, RENBP, AFG3L2, SMPDL3A, EPS15, MRPL35, SLC19A2, HPS3, SLC9A1, TMC3, BMP8B, BIN3, DTNBP1, ETV4, PLXNA1, MIR630, SCN1B, ATRN, LRRC8D, VPS13D, TIMM50,
TMCC2, CHST6, AKAP19, ZC3H13, TFIP11, B4GALT6, TCFL5, ACY1, FUCA1, LOC728715, ATP5MF-PTCD1, ST3GAL4, GNS, KIAA1549L, CCDC88A, VGF, ANKS1A, PRKAR1A, PLSCR1, COX7A2, LOC100289098, JAK2, CYB561A3, METRN, GCAT,
CTSH, FLOT1, FAM234A, CTSA, LOC642236, CARD14, CFAP61, RNF19B, ACYP1, MT-ND4L, LOC493754, MOSPD3, MRPL21, EXOC2, KIAA1614, FBXW8, C2CD2, ABHD14A-ACY1, ACSBG1, TTC23, LRP4, LUZP6, IDH3A, CTSD, MTPN,
ZNF703, WRNIP1, SNRNP35, CELSR2, FAH, PHLPP1, OIP5-AS1, CITED1, TBC1D9, IMMT, HEXA, MT-TE, TMEM138, SYTL2, EHHADH, GTSE1, MIR658, KCNIP2-AS1, ADD1, TRIM2, DUSP10, EPM2A, TMEM242, STAB2, GALNT11,
FAM81A, PLK3, CYTH3, EMP3, C6orf89, STAT5A, CARNMT1, LINC00673, LMBR1L, TGFBRAP1, VMO1, ATP5MC3, MIR635, SOCS6, PHACTR1, TCEANC2, PSAP, STK10, NPL, IBTK, HIBADH, CA5BP1, DNAAF9, ZCCHC9, TMEM248,
LOC100130357, RNF19A, PDSS2, CTHRC1, RANBP10, PPFIA1, NQO2, NDUFS1, ZC3H12C, POLH, PPP1R37, ARHGEF11, CPNE5, NIPSNAP2, ATP6V1C1, MRNIP, ANKRD27, VEGFB, ANKRD33B, MESD, RAB17, SELENOO, POLR3G, COPG1, P2RX4,
ORAI3, THEMIS2, ELOB, HAGHL, MRPL44, FGD4, TFB1M, MEGF8, TPMT, ZSCAN21, FAM78A, BTN2A2, FYCO1, PTTG1, TEX2, HEATR5A, CPT2, LOC100289097, IQCK, UBOX5-AS1, PRR34, C21orf91, FKBP9, STX16, TRIM62,
PIK3CD, SNX8, ATP6V1F, PKLR, HBS1L, SEMA6A, VDAC1, ARMC10, STYXL1, RWDD1, DCPH1, TFPT, LOC339666, LRRC34, TAF6, BPHL, ALG6, UQCRH, NAGA, ATP5F1EP2, BRSK1, NT5M, POLB, SMIM13, RNF14,
PPM1K, FASTKD1, UBE2O, FXYD3, INKA1, TOMM7, A1BG, SLC49A4, SH2B3, LOC100506551, PIK3R4, CALU, ACSS1, BAG6, CEMP1, MKLN1, NPAT, KAT2B, DPP7, RP9, ADSL, TMC6, L1CAM, ARV1, NDUFA5,
MFAP3L, SOX13, KICS2, RARS2, PGM1, THEM4, FAM76A, TBC1D10A, CPM, TKTL1, ZFAND6, CDKAL1, MYLK3, CEP85L, LRCH1, SHANK3, PRMT9, COL11A2, SYNM, USP32, TBC1D22B, SIRT5, SMPD1, ZNF516, ARSG,
SSR4P1, RPS6KB2, SNN, CTSL, EEIG2, KLF9, LOC100506544, HLA-F-AS1, RNF5P1, MGAT5, CTSF, NOL4L, PPP4R2, SECISBP2L, DBP, CDYL, ATP11A, LDLRAP1, OSGEPL1, RCN2, VPS18, CNPY4, GOLGA7B, FASTKD2, ALG14,
HSPBAP1, ZC3H7A, NHSL1-AS1, PIGK, CEP41, OPN1SW, FAHD2CP, AKIP1, CD83, ARMC9, TMEM161B, AIP, GUSB, SUSD5, EFR3B, CRACD, BTBD8, RAB8B, MED25, C21orf91-OT1, BMP2K, ZNF704, CRELD2, GRSF1, SRGAP2B,
CD164, EP300, ZNF862, GTPBP1, TSHZ1, PAQR4, AK2, ACADM, GAS2L1, RDH12, ATP7B, LARGE1, PPT2, STPG1, TTL, NAPEPLD, PIGY, ZNF775, BOC

Low expression (594):
C17orf107, RIBC1, NSDHL, TGM1, SNORD95, PIP5KL1, SBSPON, DRC8, MCL1, CHAC1, LOC100294341, CDK9, LASP1NB, PRSS36, ARL17A, ZPR1, CSKMT, RAB41, FNDC8, TRA2A, FTX, TOR1A, SNORA21, CTC1, THUMPD1,
NOX1, H2BC20P, SRSF6, H1-2, SIRT1, MIR4737, WDR74, MRPL49, ZNF41, MIR4258, DLG5-AS1, IRAK1, HCG27, WDR5, INPP5J, GFOD2, CEBPG, CATSPER3, DNAAF8, SLC35A2, SNORA50C, TAF1L, ADCY5, INTS5, SYT2,
H2BC21, MIR93, RBM4B, ORC5, RPL12, PDCL, SQLE, POLR3E, PITPNM3, MIR2110, PHOSPHO2, BRCC3, TRIM8, PNP, NBPF8, UBQLN2, SNORA65, CYP27B1, UCP3, HTATSF1, FTSJ1, MAT2A, ZNF117, HPD, FRMD8,
ZNF75D, EXOSC2, DDX5, PRPF19, MKRN2OS, ALG2, FAM53C, UTP25, LOC100288846, AKAP3, ATRX, TSR2, STX5, CDC42EP2, RBMX, DNAJC9, SPATA33, PSMD7, TEX22, CTAGE7P, DKC1, ZNF443, CFAP57, ADK, SGMS1,
CAMK2G, PPP1R27, WDR75, DESI2, SLC10A3, VBP1, MTA2, SMG7-AS1, KIF4B, AMMECR1, SNORD24, FUBP1, LOC727896, APEX2, LINC01134, SNX15, CHIC2, CCDC6, KDM6A, DOLPP1, WDR97, NCOA5, TLDC2, TLL2, CATSPERH,
CPSF7, MARK2, WDR45, SNORD119, RPL10, OGT, ELAPOR1, SLC6A9, FAM156A, SNORA14B, SNORD12B, LHX4, SPOP, TAGLN, DCTN5, MIR4722, CYB5D1, MYO1H, SLC23A1, MTHFD2, CELF3, KAT5, SDHAF2, RIPOR3, TMEM18,
MRPL58, PFN4, UTP14A, RELA, LOC100134822, SRSF1, SNORD74, MIR4690, ZNRD2, ARTN, NIPAL1, SMKR1, ASNS, CIZ1, BRD3OS, RPS3, NT5C2, CENATAC, ABAT, FAM120AOS, MORN3, FAM89B, TENT4B, LOC100272217, CSTF2,
POLE3, DNAH7, SNORA25, LOC284009, MYO15A, LINC01547, LAS1L, SLC35F2, SPIN4, B9D2, KIAA0753, SMG1P7, ARL13A, ZNF232, SPTLC1, GPT2, IL11RA, TERF2, CHML, IBA57, MSANTD4, KAT6B, H2AC6, SNORA69, CFAP20,
RPH3AL, TIMM17B, PQBP1, TIGD1, NUBP1, PCDH12, IL18BP, C11ORF48, TTC17, CDR2L, GUSBP4, LINC00342, XPA, NAA40, PAGR1, POLR2C, OTUB1, CREBZF, THOC3, NDUFB11, CMTR2, FTCD, TRMT2B, HNRNPU, CHORDC1,
DDX21, KATNBL1P6, ZNF488, TOP1P1, SAC3D1, TEN1-CDK3, SET, MIR7-1, TRERF1, RBFOX3, MYRF, FUBP3, SMG5, GOLPH3, PAWR, IL4R, MIR4321, LILRB3, NOL8, OGFOD1, VPS37C, RNF121, ARPC5L, NONO, GPN1,
TUG1, UQCC3, LOC729088, NEK11, FPGS, NXF1, CHRNA10, EHD1, LY6G5C, TRIM11, ANP32B, CCAR1, ISG20L2, TEX261, LOC100653061, GORASP2, ECHDC2, TRIM17, C16orf46, SLC22A4, PYGM, TIMCC, ZBTB32, RYR3, BUB3,
MFAP4, MAPK8, MIR3153, DDX3X, DNAJB12, PABIR3, MIR4271, IRF3, IER2, SNORD36C, POLD3, CETN2, ADCY4, H2BC5, VPS51, RPL35, ZDHHC9, SRSF2, AKNA, ARHGEF19, SLC9A7, GOSR2, MIR3064, TFB2M, BMS1P4,
IL23A, DUSP11, SNORD38B, LOC100507487, IFI27, PRRT3, RBM39, SP3, KDM8, PPA1, MSL3, ATMIN, ZNF784, LIN9, RSPRY1, ZNF799, ZNHIT2, LMOD1, SNHG1, GEMIN4, USP6, GABPB1, JPT1, DQX1, TNFRSF10A-DT,
THAP12, ROM1, TBR1, APLP2, PARG, CFAP206, RAP2C, PBDC1, IPPK, ZFR, ZNF674, PDGFA, NNAT, CUTALP, DENND3, RNF32-DT, SNORA56, ACAP1, SNHG15, PTPA, TRIM14, TBC1D13, COX20, SNORD54, EBP,
CLIC2, ADCY7, SUSD1, CHTOP, LOC731605, SAYSD1, ATF4, PAPPA, CHMP1A, UBTF, ATXN7L3, PLIN4, C3orf49, MUC3A, UBFD1, LOC145783, LDLR, FGF7P3, AQP3, SYBU, RBM34, NGEF, PCDHB14, ZBTB44, UBAP2,
ERI2, SAMD14, ZNF670, KIAA1549, UTP4, TFE3, TFR2, ERV3-1, LOC554249, MED31, SMPD5, SMAD1, NIPSNAP3A, NUDT2, EXOSC3, DPF2, SNORD12C, SRSF3, FAAH, ATF5, GRIPAP1, CCT7, ZNF511, TTC39C, ZNF442,
SGF29, VAV2, ZNF485, PGD, MICAL2, NCBP3, PRPS1, MIEF2, SPAG4, SPATA32, GATA3, COA4, MAF1, ZNF670-ZNF695, SMCR8, SNORA20, CFAP210, NID2, SIRT7, SAR1A, IARS1, SAP30BP, SF3B3, SLC67A2, WWC1,
SPTBN5, SAMHD1, DOLK, FER1L4, PPP1R13L, PSME3IP1, CAMSAP3, MID1IP1, RBM12B, CCDC74A, CDC37L1, GABPB2, MRPL50, MED29, NOL10, DRG2, ODF2, ABRAXAS2, RNU2-2, S100A2, OXTR, FIBP, FUT1, ZNF169, TST,
ANXA7, RTN3, ZNF782, TAF1A, LOC100131691, TM9SF3, SNORD100, CLK4, TARS1, BCLAF1, PPRC1, TAS1R3, NOL11, MED19, ALCAM, SLC43A2, SNORA3B, LOC100133315, MVD, FREY1, PHF6, SNORA57, MYLK2, CDK3, COQ4,
MIR4453HG, RSF1, ZNF180, ERICH6, RRP12, DPM2, KEAP1, NIPSNAP3B, PCNX2, C1RL-AS1, JDP2, NOB1, RAB33B, DNAH12, RPS6KB1, SCML2, GCNT7, MIR106B, POLR1E, HDAC7, RAD23B, H2BC12, LOC100131132, SLC38A2, DPH1,
DEDD, SNX31, SMG6, MGAT2, ZNF202, PRPF4, SEMA3G, CIMAP2, SEMA4D, HNRNPR, HDAC8, MIR4720, TNFRSF10A, OSCAR, CDCA5, HAUS7, CCDC120, HSPB6, MIR1244-2, LDHAL6A, ABITRAM, MCM10, INO80B, CSRNP1, IRF1,
CLP1, SFT2D3, SNORD31, C2orf92, MCM2, LOC284600, U2AF2, CDC123, PRPH, ADPRHL1, ATXN1L, RAD50, TBL1X, RNF169, ZGLP1, SHOC2, PHF8, ZNF48, MFSD11, AARS1, ELF2, CRIM1, GPATCH2, RPL7, UNC79,
PLPP6, VWA5B2, GPR75, EIF3J, CYP20A1, PSD4, PDZK1, SPATA31H1, WDR44, KIAA0825, HYAL3, PSMD12, TOR1B, PRCC, MIRLET7D, P4HTM, ENDOV, RNASEH2C, SNAI3, SNORD33, CHST7, TPD52L2, GPR35, WIPI2, EPHB2,
MAPKAP1, TRNT1, LOC145837, ARAF, TXNL4B, PMVK, RBM10, ARGLU1, ZBTB35, BRPF3, MAP3K14, CDK10, NUDT21, MAP3K14-AS1, GPX3, DGKD, PYCR3, PKP2, CTCF

Set: MEL-HO
Human melanoma; established from the primary tumor of a woman with melanoma in 1976; cells express mRNA of the oncogene c-myc. (BRENDA Tissue and Enzyme Source Ontology, BTO_0001587)
